Gene set: GOBP_SPERMIDINE_TRANSMEMBRANE_TRANSPORT
Species: Mus musculus
Database: MSigDB 2026.2.Mm, GO biological process
Description: spermidine transmembrane transport
Exact source: GO:1903711

Members (5):
- Pou2f2 (POU domain, class 2, transcription factor 2)
- Slc22a1 (solute carrier family 22 (organic cation transporter), member 1)
- Slc22a16 (solute carrier family 22 (organic cation transporter), member 16)
- Slc22a3 (solute carrier family 22 (organic cation transporter), member 3)
- Slc45a4 (solute carrier family 45, member 4)
